OMIM Gene-Disease Associations
Organism: Homo sapiens
Source: Harmonizome
Disease- or phenotype-causing gene mutations for heritable human diseases or phenotypes curated from biomedical publications

## hyperaldosteronism, familial, type ii
Genes: CLCN2

## sinoatrial node dysfunction and deafness
Genes: CACNA1D

## mental retardation, x-linked 72
Genes: RAB39B

## severe combined immunodeficiency, athabascan type
Severe combined immunodeficiency (SCID) due to DCLRE1C deficiency is a type of SCID (see this term) characterized by severe and recurrent infections, diarrhea, failure to thrive, and cell sensitivity to ionizing radiation. (Orphanet Rare Disease Ontology, Orphanet_275)
Genes: DCLRE1C

## {epilepsy, childhood absence, susceptibility to, 2}
Genes: GABRG2

## spastic paraplegia 26, autosomal recessive
Genes: B4GALNT1

## ?retinitis pigmentosa 66
Genes: RBP3

## {psoriasis susceptibility 1}
Genes: HLA-C

## cirrhosis due to liver phosphorylase kinase deficiency
Genes: PHKG2

## hypogonadotropic hypogonadism 8 with or without anosmia
Genes: KISS1R

## blepharophimosis, epicanthus inversus, and ptosis, type 2
Genes: FOXL2

## {dyslexia, susceptibility to, 9}
Genes: DYX9

## peroxisomal fatty acyl-coa reductase 1 disorder
Genes: FAR1

## cataract 31, multiple types
Genes: CHMP4B

## epidermolysis bullosa, generalized atrophic benign
Genes: LAMA3

## [fasting plasma glucose level qtl 2]
Genes: FGQTL2

## {colorectal cancer}
A large intestine cancer that is located_in the colon and/or located_in the rectum. (Human Disease Ontology, DOID_9256)
Genes: PLA2G2A

## arthrogryposis, distal, type 5d
Genes: ECEL1

## cardioencephalomyopathy, fatal infantile, due to cytochrome c oxidase deficiency 1
Genes: SCO2

## ?mitochondrial complex iii deficiency, nuclear type 7
Genes: UQCC2

## leukocyte adhesion deficiency, type iii
Leukocyte adhesion deficiency type III (LAD-III) is a form of LAD (see this term) characterized by both severe bacterial infections and a severe bleeding disorder. (Orphanet Rare Disease Ontology, Orphanet_99844)
Genes: FERMT3

## obesity, adrenal insufficiency, and red hair due to pomc deficiency
Genes: POMC

## deafness, autosomal dominant 17
Genes: MYH9

## {autism susceptibility 11}
Genes: AUTS11

## {systemic lupus erythematosus, susceptibility to, 3}
Genes: SLEB3

## interleukin 1 receptor antagonist deficiency
Genes: IL1RN

## lymphoma, malt, somatic
Genes: BCL10

## {cerebral infarction, susceptibility to}
Genes: PRKCH

## {?membranous nephropathy, susceptibility to}
Genes: MBNP

## charcot-marie-tooth disease, type 2b2
Genes: MED25

